# LAMA5

Organism: Homo sapiens
Source: miEAA, miRTarBase mature

microRNAs (11):
hsa-miR-1205, hsa-miR-1294, hsa-miR-1827, hsa-miR-1909-3p, hsa-miR-2861, hsa-miR-320a-3p, hsa-miR-335-5p, hsa-miR-4316, hsa-miR-6132, hsa-miR-6722-3p, hsa-miR-6836-5p
